# macrophage fusion

Organism: Gallus gallus
Source: Gene Ontology annotations
Aspect: biological process
Evidence codes: IEA electronic annotation

The binding and fusion of a macrophage to one or more other cells to form a multinucleated cell.

Genes annotated directly (1):
- CD81 (CD81 molecule): involved in, IEA

Identifier: GO:0034238
Parent terms: is a syncytium formation by cell-cell fusion
